Organism: Homo sapiens
Source: GenCC gene-disease validity submissions

Genes (1):
- BBS10 (Bardet-Biedl syndrome 10): definitive (autosomal recessive, ClinGen) PMID:16582908 PMID:17106446

Disease: BBS10-related ciliopathy
Identifier: MONDO:0700237
